defense response to bacterium
Homo sapiens, miEAA, miRPathDB GO Biological process mature

microRNAs (2):
hsa-miR-451a, hsa-miR-146a-5p
